Organism: Homo sapiens
Source: Harmonizome dataset GeneSigDB Published Gene Signatures
Set type: PubMedID
Association: gene-PubMedID associations by PubMedID of publication reporting gene signature
Measurement: association by data aggregation

Genes (49):
ADCY1, ADGRB3, C1orf74, CDH6, COCH, COL8A1, DCT, DSG3, EPS8L1, ERC2, FAM107B, GNB4, GPX2, HPGD, JUN, KCNA2, KRT13, LHFPL3, LRP11, MKX, MLANA, MYBPC1, NALF1, NTNG1, PAX3,
PCDH9, PCK1, PENK, PLP1, PTN, RBP4, ROBO2, SCG2, SCN2B, SLC16A6, SLC28A3, SLC35F3, SLC7A2, STEAP1, SUSD4, TDH, TDRP, TNC, TNFRSF19, TYR, TYRP1, VLDLR, WIF1, ZNF236

Gene set: 18989386-Table2
Study: PMID:18989386
Link: http://genesigdb.org/genesigdb/signaturedetail.jsp?signatureId=18989386-Table2
